Compound: chlordiazepoxide
Species: Rattus norvegicus
Database: DrugCentral

Targets (20):
- Cckar (cholecystokinin A receptor): pIC50 4; gpcr
- Cckbr (cholecystokinin B receptor): pIC50 4; gpcr
- Gabra1 (gamma-aminobutyric acid type A receptor subunit alpha 1): pIC50 6.7; ion channel
- Gabra2 (gamma-aminobutyric acid type A receptor subunit alpha 2): pIC50 6.7; ion channel
- Gabra3 (gamma-aminobutyric acid type A receptor subunit alpha 3): pIC50 6.7; ion channel
- Gabra4 (gamma-aminobutyric acid type A receptor subunit alpha 4): pIC50 6.7; ion channel
- Gabra5 (gamma-aminobutyric acid type A receptor subunit alpha 5): pIC50 6.7; ion channel
- Gabra6 (gamma-aminobutyric acid type A receptor subunit alpha6): pIC50 6.7; ion channel
- Gabrb1 (gamma-aminobutyric acid type A receptor subunit beta1): pIC50 6.7; ion channel
- Gabrb2 (gamma-aminobutyric acid type A receptor subunit beta 2): pIC50 6.7; ion channel
- Gabrb3 (gamma-aminobutyric acid type A receptor subunit beta 3): pIC50 6.7; ion channel
- Gabrd (gamma-aminobutyric acid type A receptor subunit delta): pIC50 6.7; ion channel
- Gabre (gamma-aminobutyric acid type A receptor subunit epsilon): pIC50 6.7; ion channel
- Gabrg1 (gamma-aminobutyric acid type A receptor subunit gamma 1): pIC50 6.7; ion channel
- Gabrg2 (gamma-aminobutyric acid type A receptor subunit gamma 2): pIC50 6.7; ion channel
- Gabrg3 (gamma-aminobutyric acid type A receptor subunit gamma 3): pIC50 6.7; ion channel
- Gabrp (gamma-aminobutyric acid type A receptor subunit pi): pIC50 6.7; ion channel
- Gabrq (gamma-aminobutyric acid type A receptor subunit theta): pIC50 6.7; ion channel
- Trhr (thyrotropin releasing hormone receptor): antagonist; pKi 4.82; gpcr
- Tspo (translocator protein): pKi 6.36; membrane receptor
